GO term: regulation of cellular senescence
Species: Gallus gallus
Database: Gene Ontology annotations
Description: Any process that modulates the frequency, rate or extent of cellular senescence.
Identifier: GO:2000772
Parent terms: is a regulation of cellular process
Regulates: regulates cellular senescence
Child terms with annotated genes: negative regulation of cellular senescence (13); positive regulation of cellular senescence (7)
Aspect: biological process
Evidence codes: IEA electronic annotation

Genes annotated directly: involved in, IEA (4):
NUAK1, RSL1D1, NEK4, PNPT1

Further genes annotated to more specific terms (19):
PLK2 MIF B2M SIRT1 AKT3 TERT YBX1 TWIST1 RBL1 ARG2 ABI3 FBXO5 TBX2 PAWR CGAS CDK6 FZR1 EEF1E1 SLC6A6
